GO term: glycerol metabolic process
Species: Candida parapsilosis CDC317
Database: Gene Ontology annotations
Description: The chemical reactions and pathways involving glycerol, 1,2,3-propanetriol, a sweet, hygroscopic, viscous liquid, widely distributed in nature as a constituent of many lipids.
Identifier: GO:0006071
Synonyms: glycerol metabolism
Parent terms: is a carbohydrate metabolic process; is a polyol metabolic process
Child terms with annotated genes: glycerol biosynthetic process (1)
Aspect: biological process
Evidence codes: IEA electronic annotation

Genes annotated directly (1):
- DAK2 (dihydroxyacetone kinase): acts upstream of or within, IEA

Further genes annotated to more specific terms (1):
- GPD1 (glycerol-3-phosphate dehydrogenase (NAD(+)))
